TREM2 KO Mouse - b.4mhip Top100 Down Regulated in WT genes
Homo sapiens, Enrichr library Enrichr Users Contributed Lists 2020

Set type: gene lists contributed by users
Resource: https://maayanlab.cloud/Enrichr

Genes (82):
ACRV1, ADAMTS5, ALG1, ALG1L2, ANGEL2, ANKRD29, APEX2, ARNT2, CACUL1, CAMK2A, CCDC102A, CDC42, CISD2, CLEC16A, CLNK, CNN2, COL6A2, CSTF1, DLG4, EDNRA, EFCC1, ELMOD3, EML3, EPHA8, FAM168B,
FGF14, FOXK1, FUNDC2, GABRB2, GPCPD1, GREM1, HLCS, JPH3, KCNA5, KSR2, LMTK3, LRRC36, OPCML, P2RY14, PAQR9, PCDHGA8, PERP, PLA2G4E, PLK2, PRICKLE3, PRKCG, PRKCI, PSMA1, RAP2C, RBM33,
RGP1, RGS7BP, RSU1, SAXO2, SLC6A8, SLC8A3, SLCO3A1, SLITRK4, SOX12, SOX2, SPATA24, SPATA9, SPRTN, STX19, SUSD2, TBC1D25, TGDS, TIPRL, TLE1, TMEM132D, TNIP2, USB1, WASF2, WDR17, WFS1,
WIPI1, WNK4, ZBTB21, ZC3HAV1, ZKSCAN3, ZKSCAN4, ZMYND12
